hsa-miR-4469
Homo sapiens, Harmonizome dataset TargetScan Predicted Conserved microRNA Targets

Link: http://www.targetscan.org/cgi-bin/targetscan/vert_70/targetscan.cgi?mirg=hsa-miR-4469
Set type: microRNA
Association: target gene-microRNA associations predicted using conserved miRNA seed sequences
Measurement: association by computational motif search

Genes (384):
TNFRSF12A MAP7D3 PSIP1 TEX101 KRT32 TCF12 KDM4C ZNF395 WTAP TMEM39A ERBB4 UCK1 SLC39A11 HRH1 ZNF618 TBCEL SEMA4G GPRC5B SPTLC3 ZNF182 PRCP TUBD1 FEN1 ZNF691 ZNF70
FAM170A MPZL1 TRAPPC14 GSK3B SRSF6 MYO7A MYLK4 ZG16 EIF4E3 CAPN15 GTPBP10 GDNF STAT3 DESI2 STEEP1 MAP1A ARHGEF5 MRPS27 ZCCHC12 CDH2 PPP1R3F BCDIN3D NAALADL2 SLC44A2 USP27X
GTPBP2 ALDH5A1 PRMT6 RASA3 ADGRL1 UPF2 SDHC RGMA DRG1 CLXN THRA LYPD1 TMEM121B ZNF48 ASPRV1 TUB OXSR1 TRIM29 RAI14 CLIP3 ZNF644 SMIM3 MEX3A CDSN SOX11
SIRT6 GPR176 CTLA4 PHKG2 TP53INP2 ADIPOR2 REX1BD UBE2D3 ATAD1 HNRNPUL2 KHNYN RPP25 AHDC1 SYNGAP1 FYRD1 UPF1 MFAP3L GLT1D1 FKBP4 LSS CADM4 RER1 CDKN1A APOA5 NUDCD3
FSTL4 CFAP263 TJAP1 MAPRE3 SMG7 PLAAT5 SLC9A6 FAM43A HPSE2 CLHC1 ZC3H12C TNRC6C TRIM66 PIK3R1 ELAPOR1 ADCY6 E2F1 HMG20A FOXH1 SLC2A3 ABI2 SLC30A3 CCDC107 AHCYL1 BTK
MON1B CCDC170 PEX5 PLCB3 ATXN7L3 SLC32A1 STK35 SCMH1 ZDHHC5 TNFRSF8 SLC5A6 ZC3H12A PIP5K1A SLIT1 TMEM154 KIRREL1 LRRC58 CSH2 CHKB SVOP NEUROG2 CHD3 ARMH3 TIMM22 GDF11
RETREG3 PIGM GRB2 HCN4 MC1R LRATD2 LBH PCDH11Y LMX1A ATF7 AGAP2 C22orf46P PCDH11X CARMIL3 ATXN1L MRTFB DNAJC21 HAS3 PLLP SLC34A2 CCND3 FGF7 BBC3 CCDC61 LRP6
SORL1 MDFI KCNQ3 S1PR1 RFX5 AEBP2 EFEMP2 HDAC5 HOXD13 TGIF2 UBTF TACC2 ADGRA2 IL18BP GLI3 CELF3 PAQR7 ORAI3 YLPM1 NAV1 RCC1 SLC4A10 ERP44 TMCO1 AK2
PBX2 FBXO10 OAF BHLHE40 SKAP2 RDH16 NCDN PLEKHA2 SNRK ELK1 BHLHE41 SMG9 ITPR2 ITGA10 LINC03040 ARK2C ARIH2 EFNB1 CSTF2T C10orf53 CAVIN1 ADGRF2P SRF PDE1B ENC1
SLC39A1 INHBE ARL5A PI4K2A KPNA1 KPNA6 BARX2 KLF12 GLRA1 MYO10 NEUROG3 FAM117B DNAJB12 ITGA3 CPD IP6K1 ASIC4 FKBP8 EPB41L1 GSE1 GLIS2 TANC2 COTL1 BCL2L11 TRIOBP
SDK2 RIMS4 PBX1 ZHX2 NFE2L1 ATP9A FAM199X PPP1R16B FAM219B BIN2 APLN MTCP1 FGD5 OGT FKBP10 TNPO1 TOX2 EPHA10 SLCO2B1 TMEM63B RAB6B AGAP1 EBF4 ADAM11 BASP1
C1QTNF7 CORO2A CMTM3 RBM19 F7 FBXL8 GRAMD4 KCNA7 UBE3A TNPO3 TMEM260 FUZ ACAN JUN PITPNM1 RAD23B LYPD6 LRP10 OPN5 PHF21A MINK1 NCKAP5L C2CD2L PAX2 SZRD1
N4BP3 ZNF384 AQP1 ADAMTS4 DLX1 ACSL4 PPP6R1 KCNK3 NXF1 NEUROD2 ZNF768 CXADR ALX4 CACNA1E PRR14L STK11 CNIH2 BMF CDK5R2 DCAF8 DCX PTPRF SFRP1 ADRA2B TPM3
NFASC RAC3 ZC3H7B ARHGAP26 POU2F1 RBFOX3 LRATD1 NCAN ANKRD52 TTC17 GPR55 LHFPL4 PTGIS DCLK1 ERF ELN KPNA4 CREB3L2 IGFBP5 FZD2 INSR SLC8A2 ASH1L SP6 PDZD4
SH3BP2 DMPK ESS2 STXBP4 NOL9 NLGN2 BAIAP2 IL17RD CCNT2 CACNG7 ARRB1 SPOCK2 ZNRF3 PTPN14 ZNF697 SEC14L2 SHISA6 ZNRF1 STX17 PPARGC1B FAM131B TMOD2 DUSP4 CUX1 PTCH1
AMER1 FBXO32 XYLT1 CCDC9B IER5L ANTXR2 CBX7 ACVR1B GATAD2B
